# Crp-2

Organism: Escherichia coli K-12
Source: iModulonDB, PRECISE 278
Method: independent component analysis of RNA-seq profiles; genes with weights of opposite sign move in opposite directions

Genes (40):
- gatB (galactitol-specific PTS enzyme IIB component): weight +0.275
- b2092_2: weight +0.267
- gatD (galactitol-1-phosphate 5-dehydrogenase): weight +0.254
- b2092_1: weight +0.254
- gatA (galactitol-specific PTS enzyme IIA component): weight +0.234
- gatZ (putative tagatose-1,6-bisphosphate aldolase 2 chaperone): weight +0.211
- gatY (tagatose-1,6-bisphosphate aldolase 2): weight +0.188
- ydcH (DUF465 domain-containing protein YdcH): weight +0.141
- mglA (D-galactose/methyl-galactoside ABC transporter ATP binding subunit): weight +0.114
- mglB (D-galactose/methyl-galactoside ABC transporter periplasmic binding protein): weight +0.112
- raiA (ribosome-associated inhibitor A): weight +0.104
- b4498_1: weight +0.093
- mglC (D-galactose/methyl-galactoside ABC transporter membrane subunit): weight +0.092
- manX (mannose-specific PTS enzyme IIAB component): weight +0.085
- manY (mannose-specific PTS enzyme IIC component): weight +0.084
- manZ (mannose-specific PTS enzyme IID component): weight +0.083
- lgoR (putative DNA-binding transcriptional regulator LgoR): weight +0.078
- b0553_1: weight +0.072
- aldA (aldehyde dehydrogenase A): weight +0.071
- ptsG (glucose-specific PTS enzyme IIBC component): weight +0.064
- mtlA (mannitol-specific PTS enzyme IICBA component): weight -0.063
- pepE (peptidase E): weight +0.063
- gpr (L-glyceraldehyde 3-phosphate reductase): weight +0.062
- nikA (Ni(2(+)) ABC transporter periplasmic binding protein): weight -0.062
- ymfK (putative repressor protein YmfK): weight +0.060
- mtlD (mannitol-1-phosphate 5-dehydrogenase): weight -0.058
- yhfK (putative transporter YhfK): weight +0.057
- galS (DNA-binding transcriptional dual regulator GalS): weight +0.053
- glpQ (glycerophosphoryl diester phosphodiesterase GlpQ): weight +0.053
- pck (phosphoenolpyruvate carboxykinase (ATP)): weight +0.053
- mtlR (transcriptional repressor MtlR): weight -0.053
- ychH (stress-induced protein): weight +0.052
- ynfM (putative transporter YnfM): weight -0.052
- sdaC (L-serine:H(+) symporter): weight +0.052
- ilvC (ketol-acid reductoisomerase (NADP(+))): weight -0.052
- idnD (L-idonate 5-dehydrogenase): weight +0.052
- sdhA (succinate:quinone oxidoreductase, FAD binding protein): weight +0.049
- ymfI (uncharacterized protein YmfI): weight +0.049
- glpT (sn-glycerol 3-phosphate:phosphate antiporter): weight +0.049
- cdd (cytidine/deoxycytidine deaminase): weight +0.048

Regulator: Crp
Function: Various carbon source catabolism
Category: Carbon Source Utilization
